lipid oxidation
Danio rerio, Gene Ontology annotations

The removal of one or more electrons from a lipid, with or without the concomitant removal of a proton or protons, by reaction with an electron-accepting substance, by addition of oxygen or by removal of hydrogen.

Identifier: GO:0034440
Parent terms: is a lipid modification
Child terms with annotated genes: fatty acid oxidation (21)
Aspect: biological process
Evidence codes: IBA biological aspect of ancestor; IEA electronic annotation

Genes annotated directly (5):
- alox5a (arachidonate 5-lipoxygenase a): involved in, IEA; IBA
- alox5b.1 (arachidonate 5-lipoxygenase b, tandem duplicate 1): involved in, IEA
- alox5b.2 (arachidonate 5-lipoxygenase b, tandem duplicate 2): involved in, IEA
- si:dkey-17e16.9 (si:dkey-17e16.9): involved in, IEA; IBA
- zgc:152891 (zgc:152891): involved in, IEA; IBA

Further genes annotated to more specific terms (21):
- cpt1aa (carnitine palmitoyltransferase 1Aa (liver))
- auh (AU RNA binding methylglutaconyl-CoA hydratase)
- acadm (acyl-CoA dehydrogenase medium chain)
- cpt1ab (carnitine palmitoyltransferase 1Ab (liver))
- phyh (phytanoyl-CoA 2-hydroxylase)
- acat1 (acetyl-CoA acetyltransferase 1)
- si:ch211-256m1.8 (si:ch211-256m1.8)
- ehhadh (enoyl-CoA hydratase and 3-hydroxyacyl CoA dehydrogenase)
- hacl2 (2-hydroxyacyl-CoA lyase 2)
- echdc1 (ethylmalonyl-CoA decarboxylase 1)
- abcd1 (ATP binding cassette subfamily D member 1)
- acoxl (acyl-CoA oxidase like)
- echs1 (enoyl-CoA hydratase, short chain 1)
- abcd4 (ATP binding cassette subfamily D member 4)
- decr1 (2,4-dienoyl-CoA reductase 1)
- c1qtnf9 (C1q and TNF related 9)
- cpt1b (carnitine palmitoyltransferase 1B (muscle))
- eci1 (enoyl-CoA delta isomerase 1)
- acox3 (acyl-CoA oxidase 3, pristanoyl)
- si:dkey-238o13.4 (si:dkey-238o13.4)
- cpt2 (carnitine palmitoyltransferase 2)
